Compound: FOSINOPRIL SODIUM
Species: Homo sapiens
Database: DSigDB
Evidence: text mining of abstracts

Genes named with it (6):
- TNF (tumor necrosis factor): PMID 20518313, 20518313, 20518313, 21302491, 21302491
- ACE (angiotensin I converting enzyme): PMID 21901980, 20129212, 20129212, 20617288, 21511540, 23304234
- IL6 (interleukin 6): PMID 23816723, 23816723, 21823420, 21823420, 20456846, 20456846
- AGT (angiotensinogen): PMID 21038689, 22153801, 20470281, 23185775, 23849603
- DIANPH: PMID 21274280, 22153801, 20464745, 23816723, 24269779
- ALB (albumin): PMID 21641365, 20464745, 21823420, 24963322, 22675377
